Organism: Gallus gallus
Source: Gene Ontology annotations
Aspect: molecular function
Evidence codes: IBA biological aspect of ancestor; IDA direct assay; IEA electronic annotation

Genes annotated directly (1):
- SORD (sorbitol dehydrogenase): enables, IDA PMID:15649778; IBA; IEA

GO term: L-iditol 2-dehydrogenase (NAD+) activity
Catalysis of the reaction: L-iditol + NAD+ = L-sorbose + NADH + H+. Acts on a number of sugar alcohols, including (but not limited to) L-iditol, D-glucitol, D-xylitol, and D-galactitol.
Identifier: GO:0003939
Parent terms: is a alcohol dehydrogenase (NAD+) activity
